Organism: Nakaseomyces glabratus CBS 138
Source: Gene Ontology annotations
Aspect: molecular function
Evidence codes: IEA electronic annotation

Genes annotated directly: enables, IEA (18):
CAGL0E03850g, CAGL0E05676g, CAGL0G01947g, CAGL0G03905g, CAGL0G06402g, CAGL0H00660g, CAGL0H03091g, CAGL0I06831g, CAGL0I10923g, CAGL0J02112g, CAGL0J04048g, CAGL0M00374g, CAGL0M02629g, CAGL0M06369g, GLT1, ISA1, NFU1, SDH2

Further genes annotated to more specific terms (12):
- CAGL0M07271g
- ACO2 (aconitate hydratase ACO2)
- HEM15 (ferrochelatase HEM15)
- ACO1 (aconitate hydratase ACO1)
- CAGL0F00979g
- CAGL0A00363g
- RIP1 (ubiquinol--cytochrome-c reductase catalytic subunit RIP1)
- CAGL0I06985g
- CAGL0K10978g
- CAGL0L09108g
- GRX4 (monothiol glutaredoxin GRX4)
- VIP1 (inositol polyphosphate kinase VIP1)

GO term: iron-sulfur cluster binding
Binding to an iron-sulfur cluster, a combination of iron and sulfur atoms.
Identifier: GO:0051536
Synonyms: Fe/S binding; iron sulfur cluster binding; iron sulphur cluster binding; iron-sulphur cluster binding
Parent terms: is a metal cluster binding
Child terms with annotated genes: 2 iron, 2 sulfur cluster binding (13); 4 iron, 4 sulfur cluster binding (7)
